Gene list: LINC02555
Species: Homo sapiens
Database: Enrichr library lncHUB lncRNA Co-Expression
Set type: genes whose expression correlates most with the named gene across public RNA-seq samples
Resource: https://amp.pharm.mssm.edu/lnchub/

Genes (100):
- LMO3 (LIM domain only 3)
- SLC25A29 (solute carrier family 25 member 29)
- CC2D2B (coiled-coil and C2 domain containing 2B)
- CYRIA (CYFIP related Rac1 interactor A)
- CITED1 (Cbp/p300 interacting transactivator with ED-rich tail 1)
- AFF1 (ALF transcription elongation factor 1)
- RGL3 (ral guanine nucleotide dissociation stimulator like 3)
- STX12 (syntaxin 12)
- ATP13A4 (ATPase 13A4)
- FRMD4B (FERM domain containing 4B)
- PLPP3 (phospholipid phosphatase 3)
- CPVL (carboxypeptidase vitellogenic like)
- EPOR (erythropoietin receptor)
- RTL4 (retrotransposon Gag like 4)
- HHEX (hematopoietically expressed homeobox)
- RNF146 (ring finger protein 146)
- MBIP (MAP3K12 binding inhibitory protein 1)
- ESYT3 (extended synaptotagmin 3)
- UST (uronyl 2-sulfotransferase)
- CTSB (cathepsin B)
- SNX5 (sorting nexin 5)
- ZCCHC12 (zinc finger CCHC-type containing 12)
- PASK (PAS domain containing serine/threonine kinase)
- TENM1 (teneurin transmembrane protein 1)
- GOLGA8A (golgin A8 family member A)
- NALF2 (NALCN channel auxiliary factor 2)
- MUC15 (mucin 15, cell surface associated)
- GOLGA8B (golgin A8 family member B)
- PPP1R21 (protein phosphatase 1 regulatory subunit 21)
- TG (thyroglobulin)
- ESAM (endothelial cell adhesion molecule)
- FRMD3 (FERM domain containing 3)
- VSTM4 (V-set and transmembrane domain containing 4)
- PIWIL1 (piwi like RNA-mediated gene silencing 1)
- LPCAT2 (lysophosphatidylcholine acyltransferase 2)
- ADCY9 (adenylate cyclase 9)
- ST6GAL2 (ST6 beta-galactoside alpha-2,6-sialyltransferase 2)
- GNAS (GNAS complex locus)
- KCNJ16 (potassium inwardly rectifying channel subfamily J member 16)
- TMEM233 (transmembrane protein 233)
- WDR41 (WD repeat domain 41)
- ST3GAL1 (ST3 beta-galactoside alpha-2,3-sialyltransferase 1)
- PAX8 (paired box 8)
- TMEM243 (transmembrane protein 243)
- TSHR (thyroid stimulating hormone receptor)
- S100A13 (S100 calcium binding protein A13)
- SFTA3 (surfactant associated 3)
- ST3GAL5 (ST3 beta-galactoside alpha-2,3-sialyltransferase 5)
- DUOX1 (dual oxidase 1)
- MAOA (monoamine oxidase A)
- NKX2-1 (NK2 homeobox 1)
- CACNA1I (calcium voltage-gated channel subunit alpha1 I)
- WDR86 (WD repeat domain 86)
- CPQ (carboxypeptidase Q)
- SNX1 (sorting nexin 1)
- RXRG (retinoid X receptor gamma)
- FOXE1 (forkhead box E1)
- PBX3 (PBX homeobox 3)
- CLIC2 (CLIC family member 2)
- RTL5 (retrotransposon Gag like 5)
- SH3BGRL2 (SH3 domain binding glutamate rich protein like 2)
- PCSK2 (proprotein convertase subtilisin/kexin type 2)
- VAMP1 (vesicle associated membrane protein 1)
- DAPK2 (death associated protein kinase 2)
- EFCAB13 (EF-hand calcium binding domain 13)
- PBXIP1 (PBX homeobox interacting protein 1)
- TCTN3 (tectonic family member 3)
- RAPGEF3 (Rap guanine nucleotide exchange factor 3)
- TMEM215 (transmembrane protein 215)
- SERGEF (secretion regulating guanine nucleotide exchange factor)
- MXRA7 (matrix remodeling associated 7)
- DUOXA1 (dual oxidase maturation factor 1)
- APLP2 (amyloid beta precursor like protein 2)
- SPRING1 (SREBF pathway regulator in golgi 1)
- SCN4A (sodium voltage-gated channel alpha subunit 4)
- LRRK2 (leucine rich repeat kinase 2)
- SLC4A5 (solute carrier family 4 member 5)
- RSPH6A (radial spoke head 6 homolog A)
- LCN12 (lipocalin 12)
- PPP1R7 (protein phosphatase 1 regulatory subunit 7)
- NPNT (nephronectin)
- DRC11 (dynein regulatory complex subunit 11)
- FSCN2 (fascin actin-bundling protein 2, retinal)
- PEBP4 (phosphatidylethanolamine binding protein 4)
- AK1 (adenylate kinase 1)
- INPP5J (inositol polyphosphate-5-phosphatase J)
- TAFA2 (TAFA chemokine like family member 2)
- LIPG (lipase G, endothelial type)
- C16orf89 (chromosome 16 open reading frame 89)
- SMIM10L2A (small integral membrane protein 10 like 2A)
- NPC2 (NPC intracellular cholesterol transporter 2)
- PDE8B (phosphodiesterase 8B)
- DUOX2 (dual oxidase 2)
- SNX25 (sorting nexin 25)
- ENTPD1 (ectonucleoside triphosphate diphosphohydrolase 1)
- TPMT (thiopurine S-methyltransferase)
- KCNAB1 (potassium voltage-gated channel subfamily A regulatory beta subunit 1)
- SLC17A5 (solute carrier family 17 member 5)
- CERT1 (ceramide transporter 1)
- TCERG1L (transcription elongation regulator 1 like)
